Organism: Mus musculus (genes given as human orthologs)
Source: Harmonizome dataset MPO Gene-Phenotype Associations
Set type: phenotype
Association: gene-phenotype associations from phenotyping studies of knockout mice
Measurement: association by various assays depending on phenotype

Genes (11):
- TLR2 (toll like receptor 2)
- CCL3L3 (C-C motif chemokine ligand 3 like 3)
- SARM1 (sterile alpha and TIR motif containing 1)
- NEIL3 (nei like DNA glycosylase 3)
- ADCYAP1 (adenylate cyclase activating polypeptide 1)
- CCR5 (C-C motif chemokine receptor 5)
- PTPN6 (protein tyrosine phosphatase non-receptor type 6)
- PPT1 (palmitoyl-protein thioesterase 1)
- MAN2C1 (mannosidase alpha class 2C member 1)
- VPS54 (VPS54 subunit of GARP complex)
- NPC1 (NPC intracellular cholesterol transporter 1)

Set: abnormal microglial cell activation
any anomaly in change in morphology and behavior of a microglial cell resulting from exposure to a cytokine, chemokine, cellular ligand, or soluble factor, during the maturation to the fully active phagocytic form (Mammalian Phenotype Ontology, MP_0010762)
Link: http://www.informatics.jax.org/searches/Phat.cgi?id=MP:0010762
